Phenotype: Talipes calcaneovarus
Species: Homo sapiens
Database: Human Phenotype Ontology gene annotations
Description: A congenital deformity characterized by a dorsiflexed, inverted, and adducted foot, i.e., a combination of talipes calcaneus and talipes varus.
Identifier: HP:0008124
Parent terms: is a Talipes

Genes with this phenotype in their diseases (6):
- CCT3 (chaperonin containing TCP1 subunit 3): neurodevelopmental disorder with speech or visual impairment and brain hypomyelination (OMIM:621034, 1/1)
- FBN1 (fibrillin 1): Neonatal Marfan syndrome (ORPHA:284979, very frequent)
- JKAMP (JNK1/MAPK8 associated membrane protein): neurodevelopmental disorder with seizures and impaired intellectual and language development (OMIM:621533, 1/1)
- KDM5C (lysine demethylase 5C): intellectual developmental disorder, X-linked, syndromic, Claes-Jensen type (OMIM:300534)
- LMX1B (LIM homeobox transcription factor 1 beta): Nail-patella syndrome (ORPHA:2614, occasional)
- PMP22 (peripheral myelin protein 22): Charcot-Marie-Tooth disease type 1E (ORPHA:90658, occasional)
